inositol-1,4-bisphosphate 1-phosphatase activity
Caenorhabditis elegans, Gene Ontology annotations

Catalysis of the reaction: 1D-myo-inositol 1,4-bisphosphate + H2O = 1D-myo-inositol 4-phosphate + phosphate.

Identifier: GO:0004441
Parent terms: is a inositol bisphosphate phosphatase activity
Aspect: molecular function
Evidence codes: IEA electronic annotation

Genes annotated directly (1):
- bpnt-1 (3'(2'),5'-bisphosphate nucleotidase 1): enables, IEA
